Organism: Homo sapiens
Source: miEAA, NPInter mature

microRNAs (58):
hsa-miR-10a-3p hsa-miR-656-3p hsa-miR-30d-3p hsa-miR-382-5p hsa-miR-7-2-3p hsa-miR-135b-5p hsa-miR-495-3p hsa-miR-1185-5p hsa-miR-30e-3p hsa-miR-556-3p hsa-miR-520d-3p hsa-miR-373-3p hsa-miR-30b-3p hsa-miR-548l hsa-miR-3143 hsa-miR-3163 hsa-miR-3064-3p hsa-miR-4263 hsa-miR-299-3p hsa-miR-132-3p hsa-miR-302b-3p hsa-miR-335-3p hsa-miR-524-3p hsa-miR-155-3p hsa-miR-424-5p
hsa-miR-125b-2-3p hsa-miR-185-3p hsa-miR-6884-5p hsa-miR-219a-5p hsa-miR-9-5p hsa-miR-374c-5p hsa-miR-149-3p hsa-miR-212-5p hsa-miR-411-3p hsa-miR-302d-3p hsa-miR-103a-2-5p hsa-miR-1271-3p hsa-miR-23a-3p hsa-miR-302c-3p hsa-miR-651-5p hsa-miR-372-3p hsa-miR-6504-3p hsa-miR-760 hsa-miR-23b-3p hsa-miR-182-3p hsa-miR-302a-3p hsa-miR-1224-3p hsa-miR-223-3p hsa-miR-1258 hsa-miR-4306
hsa-miR-96-5p hsa-miR-147b-3p hsa-miR-30a-3p hsa-miR-488-3p hsa-miR-4328 hsa-miR-499a-3p hsa-miR-328-3p hsa-miR-186-3p

microRNA set: PPHLN1
